QUINIDINE
Homo sapiens, Enrichr library DGIdb Drug Targets 2024

Set type: protein targets of a drug or compound
Resource: https://dgidb.org/

Genes (10):
ABCB1, C18ORF21, CYP2C19, CYP2C9, CYP2D6, CYP3A4, CYP3A7, KCNE1, KCNH2, SCN5A
